Organism: Danio rerio
Source: FishEnrichr library GO Biological Process 2018
Set type: genes annotated to a Gene Ontology biological process

Genes (9):
- rxfp2a (relaxin family peptide receptor 2a)
- tshr (thyroid stimulating hormone receptor)
- lhcgr (luteinizing hormone/choriogonadotropin receptor)
- cap1 (cyclase associated actin cytoskeleton regulatory protein 1)
- rxfp2b (relaxin family peptide receptor 2b)
- rxfp1 (relaxin family peptide receptor 1)
- lgr6 (leucine rich repeat containing G protein-coupled receptor 6)
- rxfp2l (relaxin family peptide receptor 2, like)
- fshr (follicle stimulating hormone receptor)

Set: activation of adenylate cyclase activity (GO:0007190)
